# mRNA 3'-UTR binding

Organism: Homo sapiens
Source: Harmonizome dataset GO Molecular Function Annotations 2025
Set type: molecular function
Association: gene-molecular function associations from curated gene annotations
Measurement: association by literature curation

Interacting selectively and non-covalently with the 3' untranslated region of an mRNA molecule. (Gene Ontology, GO_0003730)

Genes (106):
- AGO2 (argonaute RISC catalytic component 2)
- ANGEL1 (angel homolog 1)
- ANGEL2 (angel homolog 2)
- ARID5A (AT-rich interaction domain 5A)
- AUH (AU RNA binding methylglutaconyl-CoA hydratase)
- BOLL (boule RNA binding protein)
- CARHSP1 (calcium regulated heat stable protein 1)
- CCT5 (chaperonin containing TCP1 subunit 5)
- CELF1 (CUGBP Elav-like family member 1)
- CELF2 (CUGBP Elav-like family member 2)
- CIRBP (cold inducible RNA binding protein)
- CPEB1 (cytoplasmic polyadenylation element binding protein 1)
- CPEB2 (cytoplasmic polyadenylation element binding protein 2)
- CPEB3 (cytoplasmic polyadenylation element binding protein 3)
- CPEB4 (cytoplasmic polyadenylation element binding protein 4)
- CPSF1 (cleavage and polyadenylation specific factor 1)
- CRYZ (crystallin zeta)
- CSDC2 (cold shock domain containing C2)
- DAZ1 (deleted in azoospermia 1)
- DAZ2 (deleted in azoospermia 2)
- DAZ3 (deleted in azoospermia 3)
- DAZ4 (deleted in azoospermia 4)
- DAZAP1 (DAZ associated protein 1)
- DAZL (deleted in azoospermia like)
- DDX5 (DEAD-box helicase 5)
- DHX36 (DEAH-box helicase 36)
- DND1 (DND microRNA-mediated repression inhibitor 1)
- ELAVL1 (ELAV like RNA binding protein 1)
- ELAVL2 (ELAV like RNA binding protein 2)
- ELAVL3 (ELAV like RNA binding protein 3)
- ELAVL4 (ELAV like RNA binding protein 4)
- EXOSC4 (exosome component 4)
- EXOSC7 (exosome component 7)
- EXOSC8 (exosome component 8)
- EXOSC9 (exosome component 9)
- FMR1 (fragile X messenger ribonucleoprotein 1)
- FXR1 (FMR1 autosomal homolog 1)
- FXR2 (FMR1 autosomal homolog 2)
- GEMIN5 (gem nuclear organelle associated protein 5)
- HNRNPA0 (heterogeneous nuclear ribonucleoprotein A0)
- HNRNPA1 (heterogeneous nuclear ribonucleoprotein A1)
- HNRNPA1L2 (heterogeneous nuclear ribonucleoprotein A1 like 2)
- HNRNPA1L3 (heterogeneous nuclear ribonucleoprotein A1 like 3)
- HNRNPA2B1 (heterogeneous nuclear ribonucleoprotein A2/B1)
- HNRNPA3 (heterogeneous nuclear ribonucleoprotein A3)
- HNRNPC (heterogeneous nuclear ribonucleoprotein C)
- HNRNPU (heterogeneous nuclear ribonucleoprotein U)
- IGF2BP1 (insulin like growth factor 2 mRNA binding protein 1)
- IGF2BP2 (insulin like growth factor 2 mRNA binding protein 2)
- IGF2BP3 (insulin like growth factor 2 mRNA binding protein 3)
- ILF3 (interleukin enhancer binding factor 3)
- KHSRP (KH-type splicing regulatory protein)
- LARP1 (La ribonucleoprotein 1, translational regulator)
- LARP4 (La ribonucleoprotein 4)
- LARP4B (La ribonucleoprotein 4B)
- LRPPRC (leucine rich pentatricopeptide repeat containing)
- MEX3D (mex-3 RNA binding family member D)
- NICOL1 (NELL2 interacting cell ontogeny regulator 1)
- NUDT21 (nudix hydrolase 21)
- PABPC1 (poly(A) binding protein cytoplasmic 1)
- PABPC1L (poly(A) binding protein cytoplasmic 1 like)
- PABPC1L2A (poly(A) binding protein cytoplasmic 1 like 2A)
- PABPC3 (poly(A) binding protein cytoplasmic 3)
- PABPC4 (poly(A) binding protein cytoplasmic 4)
- PABPC4L (poly(A) binding protein cytoplasmic 4 like)
- PABPC5 (poly(A) binding protein cytoplasmic 5)
- PARN (poly(A)-specific ribonuclease)
- PCBP4 (poly(rC) binding protein 4)
- PUM1 (pumilio RNA binding family member 1)
- PUM2 (pumilio RNA binding family member 2)
- QKI (QKI, KH domain containing RNA binding)
- RBM24 (RNA binding motif protein 24)
- RBM38 (RNA binding motif protein 38)
- RBM4 (RNA binding motif protein 4)
- RBM44 (RNA binding motif protein 44)
- RBM47 (RNA binding motif protein 47)
- RBMS1 (RNA binding motif single stranded interacting protein 1)
- RBMS2 (RNA binding motif single stranded interacting protein 2)
- RBMS3 (RNA binding motif single stranded interacting protein 3)
- RBPMS (RNA binding protein, mRNA processing factor)
- RC3H1 (ring finger and CCCH-type domains 1)
- RNF20 (ring finger protein 20)
- RNF40 (ring finger protein 40)
- RNPS1 (RNA binding protein with serine rich domain 1)
- RPL41 (ribosomal protein L41)
- RPL5 (ribosomal protein L5)
- RPS7 (ribosomal protein S7)
- RSL1D1 (ribosomal L1 domain containing 1)
- SECISBP2 (SECIS binding protein 2)
- SECISBP2L (SECIS binding protein 2 like)
- SERBP1 (SERPINE1 mRNA binding protein 1)
- TARDBP (TAR DNA binding protein)
- TIA1 (TIA1 cytotoxic granule associated RNA binding protein)
- TIAL1 (TIA1 cytotoxic granule associated RNA binding protein like 1)
- TP53 (tumor protein p53)
- TUT1 (terminal uridylyl transferase 1, U6 snRNA-specific)
- UTP23 (UTP23 small subunit processome component)
- YBX3 (Y-box binding protein 3)
- ZAR1 (zygote arrest 1)
- ZAR1L (zygote arrest 1 like)
- ZC3H12A (zinc finger CCCH-type containing 12A)
- ZC3H14 (zinc finger CCCH-type containing 14)
- ZFP36 (ZFP36 zinc finger CCCH-type)
- ZFP36L1 (ZFP36 like 1 zinc finger CCCH-type)
- ZFP36L2 (ZFP36 like 2 zinc finger CCCH-type)
- ZNF385A (zinc finger protein 385A)

Link: http://amigo.geneontology.org/amigo/term/GO:0003730
